# circadian behavior

Organism: Canis lupus familiaris
Source: Gene Ontology annotations
Aspect: biological process
Evidence codes: IEA electronic annotation; ISS sequence or structural similarity

The specific behavior of an organism that recurs with a regularity of approximately 24 hours.

Genes annotated directly (4):
- BTBD9 (BTB domain containing 9): involved in, IEA
- GPR176 (G protein-coupled receptor 176): involved in, IEA
- NR1D2 (nuclear receptor subfamily 1 group D member 2): involved in, IEA
- TP53 (tumor protein p53): involved in, ISS

Further genes annotated to more specific terms (7):
- PLN (phospholamban)
- ID2 (inhibitor of DNA binding 2)
- KCNMA1 (potassium calcium-activated channel subfamily M alpha 1)
- EGR1 (early growth response 1)
- MC3R (melanocortin 3 receptor)
- HCRTR2 (hypocretin receptor 2)
- CIART (circadian associated repressor of transcription)

Identifier: GO:0048512
Synonyms: circadian rhythm behavior
Parent terms: is a rhythmic behavior; is a circadian rhythm
Child terms with annotated genes: circadian sleep/wake cycle process (2); circadian sleep/wake cycle (2); locomotor rhythm (6)
